Organism: Xenopus tropicalis
Source: Alliance of Genome Resources disease annotations
Evidence codes: IEA electronic annotation

Associated genes (1):
- pgap2 (post-GPI attachment to proteins 2): implicated via orthology, IEA based on PGAP2 (Hsa)

Disease: hyperphosphatasia with impaired intellectual development syndrome 3
A hyperphosphatasia with impaired intellectual development syndrome that has material basis in homozygous or compound heterozygous mutation in the PGAP2 gene on chromosome 11p15.
Identifier: DOID:0070435
Synonyms: GLYCOSYLPHOSPHATIDYLINOSITOL BIOSYNTHESIS DEFECT 8; GPIBD8; HPMRS3; HYPERPHOSPHATASIA WITH INTELLECTUAL DISABILITY SYNDROME 3; Hyperphosphatasia with Mental Retardation Syndrome 3; MENTAL RETARDATION, AUTOSOMAL RECESSIVE 17
Parent terms: is a hyperphosphatasia with impaired intellectual development syndrome
